Organism: Mus musculus
Source: DoRothEA
Confidence scale: A (highest, curated) to E (lowest, predicted from motifs or co-expression)

Confidence C, negative mode of regulation (47):
Per1, Ccl5, Sytl2, Med15, Kdm6b, Prpf31, Klf6, Ldlr, Ubc, Id1, Zfp36l1, Spag9, Mapre2, Zbtb20, Sele, Creb5, Ets2, Anxa1, Vmp1, Runx1, Hspb1, Spred2, Vgll4, Akap13, Smox,
Myo18a, Trib1, Tom1l2, Nfia, Rad9a, Bhlhe40, Stat3, Mapkap1, Pde4b, Kdm4c, Coa7, Srebf1, Gclc, Pcbp1, Ptp4a1, Mideas, Gna12, Glis3, Snd1, Rcan1, Cyrib, Tsc22d2

Confidence C, positive mode of regulation (3):
Asns, Gdf15, Ddit3

Transcription factor: Atf3 (activating transcription factor 3)
